KDM2B (lysine demethylase 2B)
Homo sapiens, ChEA3 tissue library, adipose

Content: genes co-expressed with the factor in samples of this tissue

Co-expressed genes (300):
ST3GAL2 CABIN1 ORAI2 SIGLEC15 CDK12 HCFC1 DENND1A MYO9B TCF20 SAMD4B PI4KA CLEC16A PRDM15 AGO1 HUWE1 RNF216 CLN6 ZNF516 PRRC2A ZNF496 SMCR8 DDX50P1 SIPA1L3 KANSL1 BTBD7
TEX10 AC007040.11 GATAD2A POLR1G LIG3 POLE EHMT2 SFXN5 ANKLE1 AGAP1 FAM193A PLEKHM1 BCOR RTKN2 RP11-288H12.3 SARM1 FAM111B EEF1DP3 ARID1A DLEU1 SLC30A3 DOT1L GLB1L3 CHP2 TCAF2
EHMT1 DNMT1 CTD-2206N4.4 TET3 TNRC18 ZBED4 ZNF609 HERC2 SZT2 POLR3A NAV1 TPH2 MNT ZNF746 C2CD2L DPF2 TRRAP DYNC1H1 EP300 MYO19 DEPDC5 KLC1 PROSER3 SCART1 BCAS4
SETD5 CSMD3 XRCC2 MRTFA GPC2 MTCL2 FOXK1 ZFYVE26 QTRT2 DHX8 TMEM106A KIAA2012 DOCK10 ABCB9 TRIO PCNT GOLGA2P11 CBX5 INSYN2A PPP2R2B WTIP SRD5A1 ELF4 SMG9 PEX26
ATP5MGL TRIM11 MTRFR KMT2E SLC13A4 CDK13 UBR4 SMG1 C2orf81 BRD1 CACNA1C PLK3 GADL1 RNF213 ANKRD17 CSTPP1 HSD17B2 DPY19L2P2 HECTD4 ACSBG1 SLC22A20P MYOM3 NF1 PLEC LARP4B
FBXL2 ANKLE2 CEP295NL BIRC6 SPTAN1 RAI1 ERVW-1 AC156455.2 DNAH7 ELAVL1 CCDC85C RP11-124L9.2 HLA-V NBPF9 SFT2D2 KATNIP BICD2 ZNF814 FBXL18 PCDHGA8 KNTC1 POLR2J3 HELLS DIS3L2 HUNK
POGK CHRM5 CAPN15 RAB8A DNAH11 AMD1P4 ZNF574 MACF1 ESCO2 GJC1 FOXP1 SULT1C5P ZNF142 SH2D6 TLN1 SLC11A2 BRPF1 RRP12 WDR55 PLCB3 LINC02898 DOP1B SRGAP3 SON KCNJ14
WDR81 ACTG1P14 CLIP2 MOK JARID2 RP11-188C12.2 TYRO3P PHRF1 IRAK1BP1 SYNGAP1 OPRM1 MYLK3 CNKSR3 CCDC142 PRDM7 TIAM2 IQCF3 KCNV1 GAK MTAP SLX4 KMT2D RP11-646I6.3 DNAJB7 VPS13B
FBXO15 ZNF264 PTPN9 POLR1A SLC38A7 SERPINA10 GVQW1 CSK RAD51B CACNB1 YEATS2 PCLAF TFPI HTRA4 SLC38A9 E2F2 RPS20P22 PAK4 ARL10 SEH1L TAC4 FANCC KMT2A ACSM2A FCRL5
EMSY AC008072.1 AKR1B15 ATP2A2 RNF111 ZNF207 RP11-9J18.1 PUS7L RP11-455G16.1 PPP1R10 TMPRSS13 GCN1 CTCFL DNAH3 PLEKHD1 CCDC169 TNFRSF9 FAM120A OTULIN ZNF670-ZNF695 UGT1A1 HTR3B TTC34 CPN2 AKNA
CORO2A CREBBP IL1RAP GPX2 IGF1R PRKDC PKNOX1 ATXN2 PRR12 MYCBPAP ANXA13 KYNU SPECC1L RP11-454F8.2 VPS37B DOCK7 CDC42BPB MLANA FAM227A CELF1 PDE12 UNC80 USP36 ANKRD11 PDCD6IPP2
EPPIN ZNF750 KDM5A HTT TSPAN19 RILPL1 ADAM32 TAF4 LRRC37A4P PLCXD2 DFFB RGSL1 RCC2 SEC16A UGT8 MFHAS1 PRKCE IGFL4 FAM135B SPRED3 DAGLA SLC35F6 INTS1 BEAN1 NCOR1
